Arpc3
Mus musculus, miEAA, miRTarBase mature

microRNAs (3):
- mmu-miR-124-3p
- mmu-miR-19b-3p
- mmu-miR-29a-3p
